Organism: Homo sapiens
Source: MSigDB 2026.2.Hs, Human Phenotype Ontology

Members (7):
CLIC2, DPM2, EMILIN1, LGI1, PEX5, PLAA, RBMX

Gene set: HP_CONTRACTURES_OF_THE_LARGE_JOINTS
Contractures of the large joints
Exact source: HP:0005781
